Organism: Bos taurus
Source: Gene Ontology annotations
Aspect: biological process
Evidence codes: IBA biological aspect of ancestor; IEA electronic annotation; ISS sequence or structural similarity

Genes annotated directly (4):
- C3 (complement C3): involved in, ISS
- C5 (complement C5): involved in, ISS
- CFB (complement factor B): involved in, ISS; IBA; IEA
- CFD (complement factor D): involved in, ISS; IEA

GO term: complement activation, alternative pathway
Any process involved in the activation of any of the steps of the alternative pathway of the complement cascade which allows for the direct killing of microbes and the regulation of other immune processes.
Identifier: GO:0006957
Synonyms: complement cascade, alternative pathway
Parent terms: is a complement activation; is a innate immune response
